# PMC9046280-41467 2022 29963 MOESM5 ESM.xlsx-ASCL1 motif-Gene Name ASCL1

Organism: Homo sapiens
Source: Enrichr library Rummagene transcription factors
Set type: gene sets mined from supplementary tables of open-access papers
Resource: https://rummagene.com/

Genes (785):
LAMC1, NINJ1, ARF3, DNAJC12, RFC1, CDHR3, CHCHD4, RAB29, ASB1, HEXIM1, LRRC7, PCOLCE2, COX5A, RASGEF1C, LHFPL2, HK2, PDCD6IP, TTYH2, DMRTA2, FYRD1, TCF7, SEC31A, FIBCD1, GOLM2, CLDN3,
ASPH, DUS3L, FPGT, USP54, PIK3R4, MYBPC3, PPFIA2, NSUN5, CUTA, PCCB, SEMA5B, NRP1, LEF1, ZNF692, PYGB, CBR4, ACSS1, DIPK1A, CHAC1, ABCA13, ATP10D, PTBP3, TTC27, AHRR, ELF2,
TACC2, PBX1, DNAJC5, TMEM169, SLC45A4, SLC15A4, CDK14, RNF212B, PPP2R3A, UQCRC1, SLC19A2, CXXC5, UNC5B, DTD2, JPH4, SRSF4, AFG3L2, NRBP1, CPNE8, MCM5, TMEM198, RBM17, AARS1, UBE2V2, POLR3GL,
EED, KSR2, RIF1, TMBIM4, INPP5A, CRABP2, BRD2, GTF2H5, RPS4X, BAZ2B, TIMM44, IGSF8, SNX16, MGAT1, SLC25A25, RAB32, GPT2, RRAGB, UCK2, USP43, SLC39A4, PCSK5, ANKRD17, RARB, CYRIB,
SLC35A2, PTPRM, MRPS9, MYBL2, PKD2, SLC35A3, PEG10, CCNYL1, GLDC, HSP90AA1, CCDC85C, DMPK, NDUFAF5, CCDC149, MRPL3, TAF2, PRDM7, SPAG8, MNS1, PKN2, SMOX, SEC61A1, CMTM8, L3MBTL1, TMEM106B,
SNX4, ASPSCR1, KRT18, ZFP62, SEC23B, BBS2, PELO, MYO1H, DUSP4, ERMP1, SCN3B, NKAIN2, CNPY3, SUPT3H, TSFM, SNX19, CADM1, ITPR2, NUB1, EPS15L1, EPB41L1, SNX7, RWDD2A, ZBTB43, ZPR1,
SP9, NDUFA5, MTAP, TMEM232, CCR2, INO80, ISCA1, ASTN2, FICD, SLC5A1, FARP1, TMEM184C, VLDLR, CLK1, CAPRIN1, HBP1, L2HGDH, GTSE1, ST7, ZNF205, DNPEP, UFSP2, ABTB2, BTBD3, SRPK2,
DRC10, SYNPO2, SAXO1, GBA2, SPRYD7, PRKDC, ABR, CHSY3, DNMT3A, RAPGEF5, TSSC4, PLRG1, TMEM64, TMC4, FAM133B, EHD3, DBNL, NMNAT1, TMSB4X, CD24, GNA12, FGF9, CBLB, KCNN3, DNAJC1,
ARAP3, ZFP91, TSLIG3B, UQCR10, DNMT1, SCYL3, MAML2, CEP135, OR51E2, NEU3, CCDC86, TBC1D2, UBXN2B, RAB26, CCM2, CLCC1, DDX41, OST4, CGGBP1, RHBDL2, ATAD3C, GSK3A, MCC, SNX30, ORMDL3,
ICE1, PHLDA1, NAALADL2, JMJD1C, AFF1, EPHX4, TMEM108, CAAP1, HSPA12A, ZSWIM1, LRRN1, ARAP1, MLLT1, PLXNA2, OTUD1, PDX1, ERAL1, ATP8B4, ARX, INPP4B, RCOR3, TARDBP, XPR1, ACER2, RBM44,
CYB561, TMEM88, TNFRSF19, CELSR2, NMT2, RPS24, ABHD11, IMPA2, SH3GL2, MANSC1, SMPDL3A, GTF2B, HACE1, ZNF777, CHD9, FOXJ2, SLC20A1, PPAT, CSRP1, ACBD5, KATNBL1, PRPF39, ZMIZ1, RBM15, RASGRP1,
TPPP, WDR3, FAM107A, LRFN2, POFUT3, PLD5, RAB6B, RAP2B, LRP6, COL25A1, HNRNPH3, ZNF263, NDUFAF6, RELL1, MRPL28, CAPN1, SCYL1, RNF213, RHEB, PCF11, ABHD2, GRAMD4, GOLGA4, TMEM161B, RAP1GDS1,
RASA2, TARBP2, TESK2, GIT2, MLKL, MACROD2, DAG1, RAB19, CAPN2, TNPO1, SORBS1, NRG3, CCBE1, ODC1, NDC1, TSTD2, HSP90AA4P, PIK3R1, DUSP26, PRDM9, MAP3K12, MRPL46, ATAD3B, KCNK9, MED4,
ZCCHC4, COL28A1, CCDC85A, TARS3, FAM220A, AUH, ZKSCAN5, VDAC1, PHLPP2, HS3ST3B1, AIMP2, GPR37, OSER1, MORN2, ZNF267, RAB3GAP2, SHANK2, HMGB1, SFR1, SHMT1, KIF4B, HHIPL2, GTF2I, RABGGTA, CSNK1G3,
CCNYL2, SMIM20, AP1AR, LIPT2, TADA2A, PKP3, MED13, INSRR, RASGEF1B, ABHD10, NUDT19, PDCD2, TBC1D8, ARPC5L, SOS2, KHDRBS3, FAM220BP, SPTLC3, PNLIPRP2, AAGAB, GAS7, TRMT10A, CD34, RPS6KA2, SLC18A2,
FGG, MED21, PALM2AKAP2, BNIP2, CCNYL3, ALCAM, ZBTB33, CGN, CACNA1G, SLC30A8, TMED4, IER5L, CES3, CDHR1, E2F7, CDH6, RALGPS1, ABCD4, RAF1, CASP2, ARL5A, RNF19B, OCLN, NARS2, KITLG,
MMS19, OPLAH, PEX3, USP4, EVPL, SPATA6L, CDC25B, GOLIM4, ID2, ME3, ARHGAP24, DENND1B, EEIG2, HAND1, ZBTB32, FLVCR2, AMD1, ARV1, SQSTM1, HSPB1, ACAN, NEK11, COL15A1, LINC02210-CRHR1, MESP1,
PEX19, CCNL1, CSNK2A1, IRX2, ANXA6, GIT1, MYRF, SDC1, DUSP10, TRIT1, ERMARD, CAST, VIPR1, DMTF1, ERN1, SLC35A4, TRPS1, SCRG1, QDPR, ZNF280B, STOX2, RSPH3, USF1, PCGF5, BAIAP3,
DCLK1, NEU1, LAMA1, ELAC1, NDST1, NTRK2, PSAT1, EMB, POP4, SLC30A9, USP7, SASH1, FAM76A, TMEM38B, PRMT7, TFDP2, CSGALNACT2, NIBAN1, PGM3, FBXO21, HPGDS, MFSD8, SNAP29, KATNA1, TSTD1,
SBK1, TM7SF3, CD9, LRIF1, NUTF2, ARSJ, CCDC134, ANKRD35, OSBP, PKP1, ITSN2, SSBP2, ZNF696, TBC1D16, PHF3, LARP1, SERTAD3, PKIB, RAB3A, PLBD2, TGFBR3, AKR1A1, HS1BP3, RBM34, CHD7,
IDS, AP2B1, JAKMIP1, ZCCHC2, TBC1D19, MCCC2, GPBP1, TFAP2C, DLX3, NSUN5P2, FCGR2A, KLHL28, YWHAZ, OCIAD2, LRRK1, DMRT2, IQSEC1, KLHL32, ARGLU1, NUP35, CPT1A, YWHAG, RNF2, PRR14, PRKAG2,
LRRC20, SFPQ, RNF125, RHOT2, RNF144B, RABGEF1, SETD5, CFAP184, PISD, ATAD3A, DLG3, PLCL1, ATP2B3, SMPD1, RCSD1, POC5, HSP90AB1, DNAJC6, SULT2B1, AK4P3, IGSF11, MIEF2, RET, SEC22B, TRIM8,
DENND5B, MFSD11, MLF2, INTS8, LRRTM3, SRSF5, NCOR2, RPIA, MTM1, SMAD2, GOLGA1, LINGO1, THRAP3, DECR1, MAP3K5, CNIH3, SUSD4, RNF214, CDCP1, RNF225, SCARB1, KNOP1, CRTAP, COPG1, HNRNPD,
COQ10A, PDE4B, ADAMTS17, TBX3, FBXO5, GADD45A, PPARGC1A, TSG101, PTMA, NDUFS2, KAT8, CTR9, FAM133A, VPS26B, PDZD8, ORC2, RPRM, AMER1, PMAIP1, GFRA3, DYNC1H1, TTLL3, DLG5, KIAA1549, BNIP1,
SPTBN4, NBEAL2, HHAT, MBLAC2, MYO15B, TEF, DPYSL4, AKIRIN2, HIVEP3, FAM111A, TGFB3, IQSEC2, ANK1, SYPL1, IL17RC, STAG1, EXPH5, LPIN2, TMTC3, ELF3, SLC44A1, ATOSB, GOLT1A, CDH15, H2BC5,
DNAJC9, CDK5RAP1, ST6GALNAC5, BACH2, RNF128, BAIAP2L1, BMPR2, ARHGEF4, BCL10, XRN1, SRXN1, TRAF6, TMEM135, CIZ1, IL15, MATCAP2, TMEM128, STRN3, PPP1R15B, IKZF2, MAP2K3, ABTB1, SLC10A6, SGIP1, RAB5B,
CSNK2A3, ICA1, SEMA3D, FGFR1, XPO6, ANAPC10, WDR73, SLC26A5, TMEM120B, ARMC7, CFAP221, UPP1, EPHA4, SEC24D, MCCC1, DEDD, CDKN2C, GART, HSP90AB3P, DHCR7, DGKB, TMX4, IL17B, USP13, ZC4H2,
AASDHPPT, RAB18, PTPRF, PDP1, DEPTOR, HSD17B7, NCEH1, DMXL1, BRI3BP, NPRL2, CRHR1, RBM3, CYP2U1, AK4, GASK1A, ADGRV1, SURF4, HRK, PLK3, SHROOM1, CPOX, QSOX1, SYNE1, TMEM63A, DUSP3,
RAB9A, SLC5A2, COPZ1, WWC1, KDM4A, ABHD8, DCLRE1C, GNG10, CEP78, FYN, DIPK2A, TMEM134, MPP7, PRDM1, KIF1A, GOLGA7, TBCD, FAM53A, KIF4A, KLHL31, SLC25A19, SSX2IP, ABCG1, UHRF2, LPCAT4,
ST14, GCDH, SPHK2, HERC6, DPY19L1, FHIT, HELB, APEX2, RHOC, DEF6, LAPTM4B, MACIR, COBL, GATA2, SMYD2, FNTA, DNAJA2, EDF1, CTCF, TRIM3, LRTM2, CDH8, GINS2, TTYH1, BBS10,
NRP2, ACACB, ALG2, HJURP, PSD, PMM2, PPFIBP2, ANGEL2, TDP2, GSK3B, ZNF800, RD3, GNAT1, LAMA4, PREP, HS3ST1, ANXA5, EHBP1, EPG5, GUCY1A2, CMTM4, CREB3L2, DHRS7, SS18, NAA60,
SPATA6, PSMD4, XBP1, NUDT12, ANKRD28, PANX1, VWA5A, EIF1B, ZNF880, TPH2

Study: PMC9046280
